Phenotype: chromosome/plasmid maintenance: normal
Species: Saccharomyces cerevisiae S288C
Database: Saccharomyces Genome Database phenotype annotations
Description: The stable maintenance of chromosomes or plasmids.

Genes whose perturbation gives this phenotype (1):
- HMRA1 (Hmra1p): null, classical genetics, near wild-type levels of DNA repair by NHEJ and by recombination PMID:16141196
